Organism: Mus musculus
Source: TFLink, small- and large-scale evidence (part 2 of 3)

Targets, continued:
Gm14401 Gm14548 Gm15446 Gm15557 Gm16181 Gm16253 Gm17349 Gm17535 Gm17617 Gm19426 Gm19684 Gm20390 Gm20403 Gm20422 Gm20431 Gm20441 Gm20449 Gm20458 Gm20479 Gm20503 Gm20517 Gm20518 Gm20521 Gm20661 Gm20695
Gm20708 Gm20715 Gm21738 Gm21863 Gm21974 Gm21981 Gm21985 Gm21992 Gm266 Gm26620 Gm26920 Gm26938 Gm26965 Gm27021 Gm27029 Gm28036 Gm28041 Gm28042 Gm28043 Gm28044 Gm28047 Gm28051 Gm28053 Gm28539 Gm28557
Gm28778 Gm29094 Gm29394 Gm29427 Gm29609 Gm2a Gm3086 Gm3336 Gm3604 Gm3625 Gm3646 Gm37240 Gm37988 Gm42543 Gm42688 Gm42791 Gm42878 Gm42957 Gm43191 Gm43302 Gm43552 Gm43720 Gm43738 Gm44501 Gm44503
Gm49342 Gm49486 Gm5105 Gm5113 Gm5148 Gm5150 Gm527 Gm5431 Gm5444 Gm5447 Gm5464 Gm5468 Gm5475 Gm5617 Gm6034 Gm6658 Gm7008 Gm826 Gm8369 Gm973 Gm9758 Gm9776 Gm9903 Gm9922 Gm9925
Gm9936 Gm9944 Gm9949 Gm9955 Gm9958 Gm9978 Gmcl1 Gmds Gmeb1 Gmeb2 Gmfb Gmfg Gmip Gmnn Gmppa Gmppb Gmpr2 Gmps Gna11 Gna12 Gna13 Gna15 Gnai1 Gnai2 Gnai3
Gnal Gnaq Gnas Gnat1 Gnaz Gnb1 Gnb1l Gnb2 Gnb4 Gne Gng12 Gng2 Gng5 Gng7 Gngt2 Gnl1 Gnl2 Gnl3 Gnl3l Gnpat Gnpda1 Gnpda2 Gnpnat1 Gnptab Gnptg
Gns Golga1 Golga2 Golga3 Golga4 Golga5 Golga7 Golgb1 Golim4 Golm1 Golm2 Golph3 Golph3l Golt1a Golt1b Gon4l Gon7 Gopc Gorab Gorasp1 Gorasp2 Gosr1 Gosr2 Got1 Got2
Gpa33 Gpaa1 Gpalpp1 Gpam Gpank1 Gpat3 Gpat4 Gpatch1 Gpatch11 Gpatch2 Gpatch2l Gpatch3 Gpatch4 Gpatch8 Gpbar1 Gpbp1 Gpbp1l1 Gpc2 Gpc4 Gpc5 Gpc6 Gpcpd1 Gpd1l Gpd2 Gphn
Gphr Gpi1 Gpkow Gpld1 Gpn1 Gpn2 Gpn3 Gpnmb Gpr107 Gpr108 Gpr132 Gpr137 Gpr137c Gpr141 Gpr146 Gpr155 Gpr156 Gpr157 Gpr162 Gpr171 Gpr174 Gpr176 Gpr18 Gpr180 Gpr183
Gpr19 Gpr3 Gpr34 Gpr35 Gpr39 Gpr55 Gpr65 Gpr68 Gpr84 Gpr85 Gprasp1 Gprasp3 Gprc5a Gprc5b Gprc5c Gps1 Gps2 Gpsm1 Gpsm2 Gpsm3 Gpt2 Gpx1 Gpx2 Gpx4 Gpx6
Gpx7 Gpx8 Gramd1a Gramd1b Gramd1c Gramd2a Gramd2b Gramd4 Grap Grap2 Grb2 Grcc10 Grhl1 Grhpr Gria3 Grid1 Grid2ip Grik4 Grin1 Grina Grip1 Gripap1 Grk2 Grk3 Grk4
Grk5 Grk6 Grm6 Grm8 Grn Grpel1 Grpel2 Grsf1 Grwd1 Gsap Gsdmd Gsdme Gse1 Gsk3a Gsk3b Gskip Gsn Gspt1 Gsr Gss Gsta4 Gstcd Gstk1 Gstm1 Gstm4
Gstm5 Gstm7 Gsto1 Gsto2 Gstp1 Gstp3 Gstt2 Gstt3 Gstz1 Gsx1 Gtf2a1 Gtf2a1l Gtf2a2 Gtf2b Gtf2e1 Gtf2e2 Gtf2f1 Gtf2f2 Gtf2h1 Gtf2h2 Gtf2h3 Gtf2h4 Gtf2h5 Gtf2i Gtf2ird1
Gtf2ird2 Gtf3a Gtf3c1 Gtf3c2 Gtf3c3 Gtf3c4 Gtf3c5 Gtf3c6 Gtpbp1 Gtpbp10 Gtpbp2 Gtpbp3 Gtpbp4 Gtpbp6 Gtpbp8 Gtse1 Gucd1 Guf1 Guk1 Gusb Gxylt1 Gyg1 Gypa Gypc Gys1
Gzf1 H13 H1f0 H1f1 H1f10 H1f2 H1f3 H1f4 H1f5 H1f7 H1f8 H2-Aa H2-Ab1 H2-D1 H2-DMb1 H2-DMb2 H2-Eb1 H2-Eb2 H2-K1 H2-M3 H2-Ob H2-Q4 H2-Q6 H2-Q7 H2-T10
H2-T22 H2-T23 H2-T24 H2ac10 H2ac11 H2ac12 H2ac13 H2ac15 H2ac18 H2ac20 H2ac21 H2ac22 H2ac23 H2ac25 H2ac4 H2ac6 H2ac7 H2ac8 H2aj H2ax H2az1 H2az2 H2bc12 H2bc14 H2bc18
H2bc21 H2bc22 H2bc27 H2bc3 H2bc4 H2bc7 H2bc9 H3-3a H3c1 H3c2 H4c1 H60b H6pd Haao Habp2 Habp4 Hacd2 Hacd3 Hacd4 Hace1 Hacl1 Hacl2 Hadha Hadhb Hagh
Haghl Hap1 Hapln2 Harbi1 Hars1 Hars2 Has3 Haspin Hat1 Haus1 Haus2 Haus3 Haus4 Haus5 Haus6 Haus7 Haus8 Havcr2 Hax1 Hbegf Hbp1 Hbs1l Hcar2 Hccs Hcfc1r1
Hcfc2 Hcls1 Hcn3 Hcn4 Hcst Hdac1 Hdac10 Hdac11 Hdac4 Hdac5 Hdac6 Hdac7 Hdac8 Hdac9 Hdc Hddc2 Hddc3 Hdgf Hdgfl2 Hdhd2 Hdhd3 Hdhd5 Hdlbp Heatr1 Heatr3
Heatr5a Heatr5b Heatr6 Hebp1 Heca Hectd1 Hectd3 Hectd4 Heg1 Helb Hells Helq Helz Helz2 Hemgn Hemk1 Hemk2 Hepacam2 Herc1 Herc2 Herc3 Herc4 Herpud1 Herpud2 Hes1
Hes2 Hes6 Hexa Hexb Hexd Hexim1 Hexim2 Hey2 Heyl Hfe Hfm1 Hgf Hgfac Hgh1 Hgs Hgsnat Hhex Hibadh Hibch Hic1 Hic2 Hid1 Hif1a Hif1an Hif3a
Higd1a Higd2a Hikeshi Hilpda Hinfp Hint1 Hint2 Hint3 Hip1 Hip1r Hipk1 Hipk2 Hipk3 Hira Hirip3 Hist1h2ap Hivep1 Hivep2 Hivep3 Hjurp Hk1 Hk2 Hk3 Hlcs Hltf
Hlx Hmbox1 Hmbs Hmces Hmcn2 Hmg20a Hmg20b Hmga1 Hmga2 Hmgb1 Hmgb2 Hmgb3 Hmgcl Hmgcll1 Hmgcr Hmgcs1 Hmgn1 Hmgn2 Hmgn3 Hmgn5 Hmgxb3 Hmgxb4 Hmmr Hmox1 Hmox2
Hmx2 Hnf1a Hnf1b Hnrnpa0 Hnrnpa1 Hnrnpa2b1 Hnrnpa3 Hnrnpab Hnrnpc Hnrnpd Hnrnpdl Hnrnpf Hnrnph1 Hnrnph2 Hnrnph3 Hnrnpk Hnrnpl Hnrnpll Hnrnpm Hnrnpr Hnrnpu Hnrnpul1 Hnrnpul2 Hoga1 Homer1
Homer3 Homez Hook1 Hook2 Hook3 Hopx Hormad1 Hoxa1 Hoxa10 Hoxa3 Hoxa4 Hoxa5 Hoxa7 Hoxb13 Hoxb7 Hoxc12 Hoxc4 Hoxc6 Hoxd10 Hoxd12 Hoxd8 Hp1bp3 Hpcal1 Hpcal4 Hpdl
Hpf1 Hpgds Hpn Hprt1 Hps1 Hps3 Hps4 Hps5 Hps6 Hpse Hras Hrh1 Hrh3 Hrob Hs1bp3 Hs2st1 Hs3st1 Hs3st3a1 Hs3st3b1 Hs3st4 Hs3st6 Hs6st1 Hsbp1 Hscb Hsd11b1
Hsd17b1 Hsd17b10 Hsd17b11 Hsd17b12 Hsd17b14 Hsd17b4 Hsd17b7 Hsd17b8 Hsd3b7 Hsdl1 Hsdl2 Hsf1 Hsf2 Hsf2bp Hsf4 Hsh2d Hsp90aa1 Hsp90ab1 Hsp90b1 Hspa12a Hspa13 Hspa14 Hspa1a Hspa1b Hspa1l
Hspa2 Hspa4 Hspa4l Hspa5 Hspa8 Hspa9 Hspb1 Hspb2 Hspb6 Hspb7 Hspb8 Hspb9 Hspbap1 Hspbp1 Hspd1 Hspe1 Hsph1 Htatsf1 Htr2b Htr4 Htra1 Htra2 Htra3 Hunk Hus1
Hus1b Huwe1 Hvcn1 Hyal1 Hyal2 Hyal3 Hycc1 Hycc2 Hyi Hykk Hyls1 Hyou1 Hypk Iah1 Iars1 Iars2 Iba57 Ibtk Ica1 Icam1 Icam2 Icam4 Icam5 Ice1 Ice2
Icmt Icos Icosl Id2 Id3 Id4 Idh1 Idh2 Idh3a Idh3b Idh3g Idi1 Idnk Ids Idua Ier2 Ier3 Ier3ip1 Ier5 Ier5l Iffo1 Iffo2 Ifi202b Ifi204 Ifi206
Ifi207 Ifi209 Ifi211 Ifi213 Ifi214 Ifi27 Ifi27l2a Ifi30 Ifi35 Ifi47 Ifih1 Ifit1 Ifit1bl1 Ifit1bl2 Ifit2 Ifitm10 Ifitm2 Ifitm3 Ifitm6 Ifitm7 Ifnar1 Ifnar2 Ifngr1 Ifngr2 Ifnlr1
Ifrd1 Ifrd2 Ift122 Ift140 Ift172 Ift20 Ift22 Ift25 Ift27 Ift38 Ift46 Ift52 Ift54 Ift56 Ift57 Ift70a1 Ift70b Ift74 Ift80 Ift81 Ift88 Iftap Igbp1 Igf1 Igf1r
Igf2 Igf2bp1 Igf2bp2 Igf2bp3 Igf2r Igfbp2 Igfbp4 Ighmbp2 Ighv8-2 Igkc Igkj4 Igkj5 Igkv1-131 Igkv1-135 Igkv10-95 Igkv10-96 Igkv12-44 Igkv12-46 Igkv14-111 Igkv15-103 Igkv2-109 Igkv2-112 Iglc3 Iglj3 Iglj3p
Igll1 Iglv3 Igsf11 Igsf3 Igsf6 Igsf8 Igsf9 Igsf9b Igtp Ihh Ik Ikbip Ikbkb Ikbke Ikbkg Ikzf2 Ikzf3 Ikzf5 Il10ra Il10rb Il11ra1 Il12a Il12rb2 Il16 Il17ra
Il17rc Il17rd Il18r1 Il18rap Il1b Il1r1 Il1r2 Il1rap Il1rl1 Il1rl2 Il1rn Il2 Il20rb Il21r Il2ra Il2rb Il2rg Il31 Il3ra Il4i1 Il4ra Il6 Il6ra Il6st Il7
Il7r Il9r Ildr1 Ildr2 Ilf2 Ilf3 Ilk Ilkap Ilrun Immp1l Immp2l Immt Imp3 Imp4 Impa1 Impa2 Impact Impdh1 Impdh2 Inafm1 Inafm2 Inava Inca1 Incenp Inf2
Ing1 Ing2 Ing3 Ing4 Ing5 Inha Inhca Inip Inka1 Inka2 Ino80 Ino80b Ino80c Ino80d Ino80e Inpp1 Inpp4a Inpp4b Inpp5a Inpp5b Inpp5d Inpp5e Inpp5f Inpp5k Inppl1
Ins2 Insig1 Insig2 Insm1 Insr Insyn2a Ints1 Ints10 Ints11 Ints12 Ints13 Ints14 Ints2 Ints3 Ints4 Ints5 Ints6 Ints6l Ints7 Ints8 Ints9 Intu Invs Ip6k1 Ip6k2
Ipcef1 Ipmk Ipo11 Ipo13 Ipo4 Ipo5 Ipo7 Ipo8 Ipo9 Ipp Ippk Iqank1 Iqcb1 Iqcc Iqce Iqcg Iqch Iqck Iqgap1 Iqgap2 Iqgap3 Iqsec1 Iqsec3 Irag2 Irak1
Irak1bp1 Irak2 Irak3 Irak4 Ireb2 Irf1 Irf2 Irf2bp1 Irf2bp2 Irf2bpl Irf3 Irf4 Irf5 Irf6 Irf7 Irf8 Irf9 Irgm1 Irgm2 Irgq Irs1 Irs2 Irs3 Irx2 Irx5
Irx6 Isca1 Isca2 Iscu Isg15 Isg20 Isg20l2 Isl2 Islr2 Ism1 Ism2 Isoc1 Isoc2a Isoc2b Ist1 Isy1 Isyna1 Itch Itfg1 Itfg2 Itga2 Itga2b Itga3 Itga4 Itga5
Itga6 Itga8 Itga9 Itgad Itgal Itgam Itgav Itgb1 Itgb1bp1 Itgb1bp2 Itgb2 Itgb2l Itgb3 Itgb3bp Itgb4 Itgb5 Itgb7 Itgbl1 Itih5 Itk Itm2a Itm2b Itm2c Itpa Itpk1
Itpka Itpkb Itpkc Itpr1 Itpr2 Itpr3 Itprid2 Itprip Itpripl1 Itpripl2 Itsn1 Itsn2 Ivd Ivns1abp Iws1 Izumo1 Izumo1r Izumo2 Izumo4 Jade1 Jade2 Jade3 Jag1 Jagn1 Jak1
Jak2 Jak3 Jakmip1 Jaml Jarid2 Jcad Jdp2 Jkamp Jmjd1c Jmjd4 Jmjd6 Jmjd7 Jmjd8 Josd1 Josd2 Jph2 Jpt1 Jpt2 Jrk Jrkl Jtb Jun Junb Jup Kalrn
Kank2 Kank3 Kank4 Kansl1 Kansl1l Kansl2 Kansl3 Kantr Kap Kars1 Kash5 Kat14 Kat2a Kat2b Kat5 Kat6a Kat6b Kat7 Kat8 Katna1 Katnal1 Katnal2 Katnb1 Katnbl1 Katnip
Kazald1 Kbtbd11 Kbtbd12 Kbtbd13 Kbtbd2 Kbtbd3 Kbtbd4 Kbtbd6 Kbtbd7 Kbtbd8 Kcmf1 Kcna3 Kcnab1 Kcnab2 Kcnab3 Kcnb1 Kcnc3 Kcnc4 Kcne3 Kcne5 Kcng3 Kcnh1 Kcnh4 Kcnip2 Kcnj10
Kcnj2 Kcnj4 Kcnk10 Kcnk13 Kcnk2 Kcnk5 Kcnk6 Kcnn3 Kcnn4 Kcnq3 Kcnq5 Kcns2 Kcnt1 Kcp Kctd1 Kctd10 Kctd11 Kctd12 Kctd13 Kctd15 Kctd17 Kctd18 Kctd2 Kctd20 Kctd3
Kctd5 Kctd6 Kctd7 Kctd9 Kdelr1 Kdelr2 Kdelr3 Kdg4 Kdm1a Kdm1b Kdm2b Kdm3a Kdm3b Kdm4a Kdm4b Kdm4c Kdm4d Kdm5a Kdm5b Kdm5c Kdm5d Kdm6a Kdm7a Kdm8 Kdr
Kdsr Keap1 Khdc4 Khdrbs1 Khdrbs2 Khk Khnyn Khsrp Kiaa0100 Kiaa0895 Kiaa1522 Kidins220 Kif11 Kif13a Kif13b Kif14 Kif15 Kif16b Kif17 Kif18a Kif18b Kif19a Kif1b Kif1c Kif20a
Kif20b Kif21b Kif22 Kif23 Kif24 Kif26b Kif2a Kif2c Kif3a Kif3b Kif3c Kif5b Kif5c Kif6 Kif7 Kif9 Kifap3 Kifbp Kifc1 Kifc2 Kifc5b Kin Kiss1 Kiss1r Kit
Kiz Klc1 Klc2 Klc3 Klf10 Klf11 Klf13 Klf15 Klf16 Klf2 Klf3 Klf4 Klf5 Klf7 Klf9 Klhdc1 Klhdc10 Klhdc2 Klhdc3 Klhdc4 Klhdc8b Klhl10 Klhl11 Klhl12 Klhl14
Klhl15 Klhl17 Klhl18 Klhl2 Klhl20 Klhl21 Klhl22 Klhl24 Klhl25 Klhl26 Klhl28 Klhl34 Klhl35 Klhl36 Klhl42 Klhl6 Klhl7 Klhl8 Klhl9 Klk1b11 Klra1 Klra2 Klrb1c Klrd1 Kmo
Kmt2a Kmt2b Kmt2d Kmt2e Kmt5a Kmt5b Kmt5c Knl1 Knop1 Knstrn Kntc1 Kplce Kpna1 Kpna2 Kpna3 Kpna4 Kpna6 Kpnb1 Kptn Krabd3 Kras Krcc1 Kremen1 Kremen2 Kri1
Krit1 Krr1 Krt13 Krt14 Krt15 Krt18 Krt19 Krt33a Krt80 Krt90 Krtap15-1 Krtap28-13 Krtap3-2 Krtap4-25 Krtap5-5 Krtcap2 Krtcap3 Ksr1 Kti12 Ktn1 Kxd1 Kyat1 Kyat3 L1cam L2hgdh
L3hypdh L3mbtl2 L3mbtl3 Lacc1 Lactb Lactb2 Lair1 Lama2 Lama3 Lama5 Lamb1 Lamb2 Lamb3 Lamc1 Lamc2 Lamp1 Lamp2 Lamp3 Lamtor1 Lamtor2 Lamtor3 Lamtor4 Lamtor5 Lancl1 Lap3
Laptm4a Laptm4b Laptm5 Large1 Large2 Larp1 Larp1b Larp4 Larp4b Larp6 Larp7 Lars1 Lars2 Las1l Lasp1 Lat Lat2 Lats1 Lats2 Lax1 Lbh Lbhd1 Lbr Lbx1 Lca5
Lca5l Lce1f Lce1g Lck Lclat1 Lcmt1 Lcmt2 Lcn5 Lcor Lcorl Lcp1 Lcp2 Ldaf1 Ldah Ldb1 Ldha Ldhb Ldlr Ldlrad3 Ldlrad4 Ldlrap1 Lef1 Lefty1 Lekr1 Lemd1
Lemd2 Lemd3 Leng1 Leng8 Leo1 Leprot Leprotl1 Letm1 Letm2 Letmd1 Lfng Lgals1 Lgals3 Lgals3bp Lgals4 Lgals8 Lgals9 Lgalsl Lgi4 Lgmn Lgr4 Lgr6 Lhcgr Lhfpl1 Lhfpl2
Lhfpl5 Lhfpl7 Lhpp Lhx1 Lhx2 Lhx4 Lhx5 Lhx6 Lhx9 Lias Liat1 Lif Lifr Lig1 Lig3 Lig4 Lilra6 Lilrb4a Lilrb4b Lima1 Limch1 Limd2 Limk1 Limk2 Lims1
Lin28b Lin37 Lin52 Lin54 Lin7b Lin7c Lin9 Lingo1 Lingo3 Lins1 Lipa Lipe Lipg Lipn Lipt1 Lipt2 Litaf Lix1 Lix1l Llgl1 Llgl2 Llph Lman1 Lman2 Lman2l
Lmbr1 Lmbr1l Lmbrd1 Lmbrd2 Lmcd1 Lmf1 Lmf2 Lmln Lmna Lmnb1 Lmnb2 Lmo2 Lmo4 Lmo7 Lmtk2 Lmtk3 Lnpep Lnpk Lnx2 Lonp1 Lonp2 Lonrf1 Loxhd1 Loxl3 Loxl4
Lpar1 Lpar2 Lpar3 Lpar5 Lpar6 Lpcat1 Lpcat2 Lpcat3 Lpcat4 Lpgat1 Lpin1 Lpin2 Lpin3 Lpp Lpxn Lratd1 Lratd2 Lrba Lrch1 Lrch3 Lrch4 Lrfn3 Lrfn4 Lrguk Lrif1
Lrig1 Lrig2 Lrig3 Lrit1 Lrmda Lrp1 Lrp10 Lrp11 Lrp12 Lrp1b Lrp2 Lrp2bp Lrp3 Lrp5 Lrp6 Lrp8 Lrpap1 Lrpprc Lrr1 Lrrc1 Lrrc10 Lrrc10b Lrrc14 Lrrc2 Lrrc20
Lrrc23 Lrrc24 Lrrc25 Lrrc27 Lrrc28 Lrrc3b Lrrc3c Lrrc40 Lrrc41 Lrrc42 Lrrc45 Lrrc46 Lrrc47 Lrrc49 Lrrc51 Lrrc56 Lrrc57 Lrrc58 Lrrc59 Lrrc61 Lrrc63 Lrrc69 Lrrc73 Lrrc74b Lrrc75a
Lrrc8a Lrrc8b Lrrc8c Lrrc8d Lrrcc1 Lrrfip1 Lrrfip2 Lrriq3 Lrrk1 Lrrk2 Lrrn1 Lrrtm3 Lrsam1 Lrtm2 Lrwd1 Lsg1 Lsm1 Lsm10 Lsm11 Lsm12 Lsm14a Lsm14b Lsm2 Lsm3 Lsm4
Lsm5 Lsm6 Lsm7 Lsm8 Lsmem1 Lsp1 Lsr Lss Lst1 Lta Lta4h Ltb4r2 Ltbp1 Ltbp2 Ltbp4 Ltbr Ltf Ltn1 LTO1 Ltv1 Luc7l Luc7l2 Luc7l3 Luzp1 Lxn
Ly6e Ly6g2 Ly75 Ly86 Ly9 Ly96 Lyar Lyl1 Lyn Lypla1 Lypla2 Lyplal1 Lyrm1 Lyrm2 Lyrm4 Lyrm7 Lyrm9 Lyset Lysmd1 Lysmd3 Lysmd4 Lyst Lyz2 Lyzl4 Lzic
Lztfl1 Lztr1 Lzts2 M6pr Mab21l3 Macf1 Macir Maco1 Macrod1 Macrod2 Macroh2a1 Mad1l1 Mad2l1 Mad2l1bp Mad2l2 Madcam1 Madd Maea Maf Maf1 Mafa Mafb Maff Mafg Mafk
Mageb3 Maged1 Maged2 Magee1 Mageh1 Magi1 Magi2 Magi3 Magoh Magohb Magt1 Maip1 Mak16 Mall Malsu1 Malt1 Mamdc4 Maml1 Maml2 Maml3 Mamstr Man1a Man1a2 Man1b1 Man1c1
Man2a1 Man2a2 Man2b1 Man2b2 Man2c1 Manba Manbal Manea Maneal Manf Map10 Map1a Map1b Map1lc3a Map1lc3b Map1s Map2k1 Map2k2 Map2k3 Map2k4 Map2k5 Map2k6 Map2k7 Map3k1 Map3k10
Map3k11 Map3k12 Map3k14 Map3k2 Map3k20 Map3k3 Map3k4 Map3k5 Map3k6 Map3k7 Map3k7cl Map3k8 Map3k9 Map4 Map4k1 Map4k2 Map4k3 Map4k4 Map4k5 Map6 Map7d1 Map9 Mapda Mapk1 Mapk11
Mapk14 Mapk1ip1 Mapk1ip1l Mapk3 Mapk6 Mapk7 Mapk8 Mapk8ip2 Mapk8ip3 Mapk9 Mapkap1 Mapkapk2 Mapkapk3 Mapkapk5 Mapkbp1 Mapre1 Mapre2 Mapre3 Mapt Marchf1 Marchf2 Marchf3 Marchf4 Marchf5 Marchf6
Marchf7 Marchf8 Marcks Marcksl1 Marf1 Mark2 Mark3 Mark4 Mars1 Mars2 Marveld1 Maskbp3 Masp2 Mast1 Mast2 Mast3 Mast4 Mastl Mat2a Mat2b Matcap1 Matk Matr3 Mau2 Mavs
Max Mb Mbd2 Mbd3 Mbd4 Mbd5 Mbd6 Mbip Mblac1 Mblac2 Mbnl1 Mbnl2 Mbnl3 Mboat1 Mboat2 Mboat4 Mboat7 Mbtd1 Mbtps1 Mbtps2 Mc1r Mc5r Mcam Mcat Mcc
Mccc1 Mccc2 Mcee Mcemp1 Mcf2l Mcfd2 Mcl1 Mcm10 Mcm2 Mcm3 Mcm3ap Mcm4 Mcm6 Mcm7 Mcm8 Mcmbp Mcoln1 Mcoln2 Mcph1 Mcrip1 Mcrip2 Mcrs1 Mctp1 Mctp2 Mcts1
Mcts2 Mcu Mcub Mcur1 Mdc1 Mdfic Mdga1 Mdh1 Mdh1b Mdh2 Mdk Mdm2 Mdm4 Mdn1 Mdp1 Me1 Me2 Mea1 Meaf6 Meak7 Mecp2 Mecr Med1 Med10 Med11
Med12 Med12l Med13 Med13l Med14 Med15 Med16 Med17 Med18 Med19 Med20 Med21 Med22 Med24 Med25 Med26 Med27 Med28 Med29 Med30 Med31 Med4 Med6 Med7 Med8
Med9 Mef2a Mef2b Mef2c Mef2d Megf10 Megf11 Megf6 Megf8 Megf9 Mei4 Meig1 Meiob Meioc Meiosin Meis1 Meis2 Memo1 Men1 Mepce Mertk Mesd Mesp2 Mest Met
Metap1 Metap1d Metap2 Metrn Metrnl Mettl1 Mettl13 Mettl14 Mettl15 Mettl16 Mettl17 Mettl18 Mettl2 Mettl21a Mettl22 Mettl23 Mettl25 Mettl25b Mettl26 Mettl27 Mettl28 Mettl3 Mettl4 Mettl5 Mettl6
Mettl8 Mettl9 Mex3a Mex3b Mex3c Mex3d Mfap1a Mfap1b Mfap2 Mfap3 Mfap3l Mff Mfge8 Mfhas1 Mfn1 Mfn2 Mfng Mfsd1 Mfsd11 Mfsd12 Mfsd2a Mfsd6 Mfsd8 Mga Mgarp
Mgat1 Mgat2 Mgat4a Mgat4b Mgat5 Mgme1 Mgmt Mgrn1 Mgst1 Mgst2 Mgst3 Mia2 Mia3 Mib1 Mib2 Mical1 Mical2 Micall1 Micall2 Micos10 Micos13 Micu1 Micu2 Mid1 Mid1ip1
Mideas Midn Mief1 Mief2 Mien1 Mier1 Mier2 Mif Mif4gd Miga1 Miga2 Miip Milr1 Mims1 Mims2 Mindy1 Mindy2 Mindy3 Mink1 Minpp1 Mios Mipep Mipol1 Mis12 Mis18a
Mis18bp1 Misp Misp3 Mitd1 Mitf Mix23 Mki67 Mkks Mkln1 Mknk1 Mknk2 Mkrn1 Mkrn2 Mkrn3 Mks1 Mkx Mlec Mlf1 Mlf2 Mlh1 Mlh3 Mlkl Mllt1 Mllt10 Mllt11
Mllt3 Mllt6 Mlst8 Mlx Mlxip Mlxipl Mlycd Mmaa Mmab Mmachc Mmadhc Mmd Mmgt1 Mmgt2 Mmp11 Mmp12 Mmp13 Mmp14 Mmp15 Mmp17 Mmp2 Mmp24 Mmp28 Mms19 Mms22l
Mmut Mn1 Mnat1 Mnd1 Mndal Mnmip1 Mns1 Mnt Mnx1 Moap1 Mob1a Mob1b Mob2 Mob3a Mob3b Mob3c Mob4 Mocos Mocs1 Mocs2 Mocs3 Mogat1 Mogs Mok Mon1a
Mon1b Mon2 Morc1 Morc2a Morc3 Morf4l1 Morf4l2 Morn1 Morn2 Morn4 Morn5 Mosmo Mospd1 Mospd2 Mospd3 Mov10 Mpc1 Mpc2 Mpdu1 Mpg Mphosph10 Mphosph6 Mphosph8 Mphosph9 Mplkip
Mpnd Mpp1 Mpp4 Mpp7 Mppe1 Mprip Mpst Mpv17 Mpv17l Mpv17l2 Mpz Mpzl1 Mr1 Mrc2 Mre11a Mreg Mrfap1 Mrgbp Mrgpra9 Mri1 Mrm1 Mrm2 Mrm3 Mrnip Mro
Mroh1 Mroh2a Mroh7 Mroh8 Mrpl1 Mrpl10 Mrpl11 Mrpl12 Mrpl13 Mrpl14 Mrpl15 Mrpl16 Mrpl17 Mrpl18 Mrpl19 Mrpl2 Mrpl20 Mrpl21 Mrpl22 Mrpl24 Mrpl27 Mrpl28 Mrpl3 Mrpl30 Mrpl32
Mrpl33 Mrpl34 Mrpl35 Mrpl36 Mrpl37 Mrpl38 Mrpl39 Mrpl4 Mrpl40 Mrpl41 Mrpl42 Mrpl43 Mrpl44 Mrpl45 Mrpl46 Mrpl47 Mrpl48 Mrpl49 Mrpl50 Mrpl51 Mrpl52 Mrpl53 Mrpl54 Mrpl55 Mrpl57
Mrpl58 Mrpl9 Mrps10 Mrps11 Mrps12 Mrps14 Mrps15 Mrps16 Mrps17 Mrps18a Mrps18b Mrps18c Mrps2 Mrps21 Mrps22 Mrps23 Mrps24 Mrps25 Mrps26 Mrps27 Mrps28 Mrps30 Mrps31 Mrps33 Mrps34
Mrps35 Mrps5 Mrps6 Mrps7 Mrps9 Mrrf Mrs2 Mrtfa Mrtfb Mrto4 Ms4a1 Ms4a10 Ms4a15 Ms4a18 Ms4a4b Ms4a4c Ms4a5 Ms4a6b Ms4a6c Ms4a7 Msantd1 Msantd2 Msantd3 Msc Msh2
Msh3 Msh4 Msh5 Msh6 Msi2 Msl1 Msl2 Msl3 Msl3l2 Msmo1 Msn Msr1 Msrb1 Msrb2 Mst1 Msto1 Msx1 Msx3 Mt-Cyb Mt1 Mt2 Mta2 Mta3 Mtap Mtarc1
Mtarc2 Mtbp Mtch1 Mtch2 Mtcl1 Mtcl2 Mtco2 Mtcp1 Mtdh Mterf2 Mterf3 Mterf4 Mtf1 Mtf2 Mtfmt Mtfr1 Mtfr1l Mtfr2 Mtg1 Mtg2 Mthfd1 Mthfd1l Mthfd2 Mthfd2l Mthfr
Mthfs Mthfsd Mtif2 Mtif3 Mtln Mtm1 Mtmr1 Mtmr10 Mtmr11 Mtmr12 Mtmr14 Mtmr2 Mtmr3 Mtmr4 Mtmr6 Mtmr9 Mtnap1 Mtnd1 Mtnd2 Mtnd3 Mtnd4 Mtnd4l Mtnd5 Mto1 Mtor
Mtpap Mtpn Mtr Mtres1 Mtrex Mtrf1l Mtrr Mttp Mturn Mtus1 Mtus2 Mtx1 Mtx2 Mtx3 Muc1 Muc5b Mul1 Mus81 Mutyh Mvb12a Mvb12b Mvd Mvk Mvp Mx1
Mx2 Mxd1 Mxd3 Mxd4 Mxi1 Mxra8 Myadm Myadml2 Myb Mybbp1a Mybl2 Mybpc2 Myc Mycbp Mycbp2 Mycbpap Mycl Mycn Myd88 Mydgf Myef2 Myf5 Myg1 Myh10 Myh14
Myh7 Myh9 Myl12a Myl12b Myl2 Myl4 Myl6 Myl6b Myl9 Mylip Mylpf Mymx Mynn Myo10 Myo15a Myo18a Myo19 Myo1b Myo1c Myo1e Myo1f Myo1g Myo1h Myo5a Myo6
Myo9a Myo9b Myocd Myod1 Myof Myog Myorg Myot Mypop Myrf Mysm1 Myt1 Myt1l Myzap Mzb1 Mzf1 Mzt1 Mzt2 N4bp1 N4bp2 N4bp2l1 N4bp2l2 N4bp3 Naa10 Naa12
Naa15 Naa16 Naa20 Naa25 Naa30 Naa35 Naa38 Naa40 Naa50 Naa60 Naa80 Naaa Nab1 Nab2 Nabp1 Nabp2 Nacc1 Nacc2 Nadk Nadk2 Nadsyn1 Nae1 Naf1 Naga Nagk
Naglu Nagpa Naip6 Nampt Nanog Nanos1 Nanp Nans Nap1l1 Nap1l4 Napa Napepld Napg Naprt Napsa Narf Nars1 Nars2 Nasp Nat10 Nat2 Nat8f1 Nat8f4 Nat8l Nat9
Natd1 Nav2 Naxd Naxe Nbas Nbea Nbeal1 Nbeal2 Nbn Nbr1 Ncam1 Ncam2 Ncapd2 Ncapg Ncapg2 Ncaph Ncaph2 Ncbp1 Ncbp2 Ncbp2as2 Ncbp3 Ncdn Nceh1 Ncf1 Ncf2
Ncf4 Nck1 Nck2 Nckap1l Nckap5 Nckap5l Nckipsd Ncln Ncoa1 Ncoa2 Ncoa4 Ncoa5 Ncoa7 Ncor2 Ncs1 Ncstn Ndc1 Ndc80 Nde1 Ndel1 Ndfip1 Ndfip2 Ndn Ndor1 Ndrg1
Ndrg2 Ndrg3 Ndrg4 Ndufa1 Ndufa10 Ndufa11 Ndufa12 Ndufa13 Ndufa2 Ndufa3 Ndufa5 Ndufa6 Ndufa7 Ndufa8 Ndufa9 Ndufab1 Ndufaf1 Ndufaf2 Ndufaf3 Ndufaf4 Ndufaf5 Ndufaf6 Ndufaf7 Ndufaf8 Ndufb10
Ndufb11 Ndufb2 Ndufb3 Ndufb4 Ndufb5 Ndufb6 Ndufb7 Ndufb8 Ndufb9 Ndufc1 Ndufc2 Ndufs1 Ndufs2 Ndufs3 Ndufs4 Ndufs5 Ndufs6 Ndufs7 Ndufs8 Ndufv1 Ndufv2 Ndufv3 Neb Nebl Necab2
Necab3 Necap1 Necap2 Nectin1 Nectin2 Nectin3 Nedd1 Nedd4 Nedd4l Nedd8 Nedd9 Nefm Negr1 Neil1 Neil2 Neil3 Nek1 Nek11 Nek2 Nek3 Nek4 Nek6 Nek7 Nek8 Nek9
Nelfa Nelfb Nelfcd Nelfe Nemf Nemp1 Nemp2 Nes Net1 Neu1 Neu2 Neu3 Neurl1a Neurl1b Neurl2 Neurl3 Neurl4 Neurod1 Neurod2 Neurog3 Nf1 Nf2 Nfam1 Nfasc Nfat5
Nfatc2 Nfatc2ip Nfatc3 Nfe2l1 Nfe2l2 Nfia Nfib Nfic Nfil3 Nfix Nfkb1 Nfkb2 Nfkbia Nfkbib Nfkbid Nfkbie Nfkbil1 Nfkbiz Nfrkb Nfs1 Nfu1 Nfx1 Nfxl1 Nfya Nfyb
Nfyc Ngdn Ngly1 Ngrn Nhej1 Nherf1 Nherf2 Nhlrc1 Nhlrc2 Nhlrc3 Nhp2 Nhs Nhsl1 Niban1 Niban2 Niban3 Nicn1 Nicol1 Nid2 Nif3l1 Nifk Nin Ninj1 Ninj2 Ninl
Nip7 Nipa2 Nipal1 Nipal2 Nipal3 Nipbl Nipsnap1 Nipsnap2 Nipsnap3b Nisch Nit1 Nit2 Nkain1 Nkap Nkapd1 Nkapl Nkd1 Nkg7 Nkiras1 Nkiras2 Nkrf Nktr Nkx2-2 Nkx2-5 Nkx2-9
Nkx3-1 Nle1 Nlgn2 Nlk Nln Nlrc3 Nlrc4 Nlrp10 Nlrp1a Nlrp1b Nlrp3 Nlrx1 Nmbr Nmd3 Nme1 Nme2 Nme3 Nme4 Nme5 Nme6 Nme7 Nmi Nmnat1 Nmnat3 Nmral1
Nmrk1 Nmt1 Nmt2 Nnt Noa1 Noazfp Nob1 Noc2l Noc3l Noc4l Noct Nod1 Nod2 Nol10 Nol11 Nol12 Nol4 Nol4l Nol6 Nol7 Nol8 Nol9 Nolc1 Nom1 Nomo1
Nono Nop10 Nop14 Nop16 Nop2 Nop53 Nop56 Nop58 Nop9 Nopchap1 Nos1ap Nos2 Nosip Notch1 Notch3 Notch4 Notum Nova1 Nox1 Nox4 Noxo1 Npat Npc1 Npc2 Npcd
Npdc1 Npepl1 Npepps Nphp1 Nphp3 Nphp4 Nphs1 Nploc4 Npm1 Npm3 Npnt Npr1 Npr2 Nprl2 Nprl3 Npsr1 Nptn Nptx2 Npw Npy Nqo2 Nr0b2 Nr1d1 Nr1d2 Nr1h2
Nr1h3 Nr2c1 Nr2c2 Nr2c2ap Nr2e1 Nr2f6 Nr3c1 Nr3c2 Nr4a1 Nr4a2 Nr4a3 Nr5a2 Nr6a1 Nradd Nrarp Nras Nrbf2 Nrbp1 Nrdc Nrde2 Nrep Nrf1 Nrg2 Nrg4 Nrip1
Nrm Nrn1 Nrp1 Nrp2 Nrros Nrtn Nrxn1 Nrxn2 Nsa2 Nsd2 Nsd3 Nsdhl Nsf Nsfl1c Nsg2 Nsl1 Nsmaf Nsmce1 Nsmce2 Nsmce3 Nsmce4a Nsmf Nsrp1 Nsun2 Nsun3
Nsun4 Nsun5 Nsun6 Nt5c Nt5c2 Nt5c3 Nt5c3b Nt5dc1 Nt5dc3 Nt5e Nt5m Ntan1 Ntaq1 Nthl1 Ntmt1 Ntn1 Ntn3 Ntn4 Ntng2 Ntpcr Ntrk2 Nuak1 Nuak2 Nub1 Nubp1
Nubp2 Nubpl Nucb1 Nucb2 Nucks1 Nucleolin Nudc Nudcd2 Nudt1 Nudt12 Nudt13 Nudt14 Nudt16 Nudt16l1 Nudt17 Nudt18 Nudt19 Nudt2 Nudt21 Nudt22 Nudt3 Nudt4 Nudt5 Nudt6 Nudt7
Nudt8 Nudt9 Nuf2 Nufip1 Nufip2 Nuggc Numa1 Numb Numbl Nup107 Nup133 Nup153 Nup155 Nup160 Nup188 Nup205 Nup210 Nup214 Nup35 Nup37 Nup42 Nup43 Nup50 Nup54 Nup58
Nup85 Nup88 Nup93 Nupr1 Nupr2 Nus1 Nusap1 Nutf2 Nutm1 Nvl Nwd1 Nxf1 Nxn Nxpe3 Nxph1 Nxph3 Nxt1 Nxt2 Nyap1 Nynrin Oacyl Oaf Oard1 Oas1b Oas1c
Oas2 Oasl1 Oasl2 Oat Oaz1 Oaz2 Obi1 Obsl1 Oc90 Ocel1 Ociad1 Ocstamp Odad1 Odad3 Odad4 Odc1 Odf2 Odf2l Odr4 Ofd1 Oga Ogdh Ogdhl Ogfod1 Ogfod2
Ogfod3 Ogfr Ogfrl1 Ogg1 Ogn Ogt Oip5 Oit3 Ola1 Olfm1 Olfml2b Olfml3 Oma1 Omg Onecut2 Oosp1 Opa1 Opa3 Ophn1 Opn3 Oprk1 Optn Or10a4 Or10aa1 Or10q12
Or12j5 Or13a21 Or13j1 Or1m1 Or2t43 Or2y1 Or51r1 Or52b3 Or5af2 Or5v1 Or6b3 Or7e168 Or9s13 Or9s14 Orai1 Orai2 Orai3 Orc1 Orc2 Orc3 Orc4 Orc5 Orc6 Orm1 Orm3
Ormdl1 Ormdl2 Ormdl3 Os9 Osbp Osbpl10 Osbpl11 Osbpl1a Osbpl2 Osbpl3 Osbpl5 Osbpl6 Osbpl7 Osbpl8 Osbpl9 Oscp1 Oser1 Osgep Osgepl1 Osgin1 Osgin2 Osm Osmr Ost4 Ostc
Ostf1 Ostm1 Otos Otub1 Otub2 Otud1 Otud3 Otud4 Otud5 Otud6b Otud7b Otulin Otulinl Ovca2 Ovol1 Ovol2 Oxa1l Oxct1 Oxld1 Oxnad1 Oxr1 Oxsm Oxsr1 P2rx3 P2rx4
P2rx6 P2rx7 P2ry1 P2ry10 P2ry10b P2ry12 P2ry13 P2ry14 P2ry2 P2ry6 P3h1 P3h3 P4ha1 P4ha2 P4hb P4htm Pa2g4 Pabir1 Pabir2 Pabpc1 Pabpc2 Pabpc4 Pabpc6 Pabpn1 Pacc1
Pacrg Pacrgl Pacs1 Pacs2 Pacsin2 Pacsin3 Padi2 Padi3 Paf1 Pafah1b1 Pafah1b2 Pafah1b3 Pafah2 Pag1 Pagr1a Pagr1b Pah Paics Paip1 Paip2 Paip2b Pak1 Pak1ip1 Pak2 Pak4
Pak6 Pakap Palb2 Pald1 Palld Palm Palm3 Palmd Pals1 Pam Pam16 Pan2 Pan3 Pank1 Pank2 Pank3 Pank4 Panx1 Paox Papola Papolg Pappa Papss1 Paqr3 Paqr4
Paqr5 Paqr7 Paqr8 Pard3 Pard6a Pard6b Parg Park7 Parl Parn Parp10 Parp11 Parp12 Parp14 Parp2 Parp3 Parp4 Parp6 Parp9 Parpbp Pars2 Parva Parvb Parvg Pask
Pate2 Patj Patl1 Patz1 Pawr Pax2 Pax5 Pax6 Pax8 Paxbp1 Paxip1 Paxx Pbdc1 Pbk Pbld1 Pbld2 Pbrm1 Pbx1 Pbx2 Pbx3 Pbx4 Pbxip1 Pcbd1 Pcbd2 Pcbp1
Pcbp2 Pcbp3 Pcca Pccb Pcdh1 Pcdh18 Pcdh20 Pcdh9 Pcdhac1 Pcdhga10 Pcdhgb1 Pcdhgb5 Pcdhgb7 Pcdhgc3 Pcdhgc4 Pced1a Pcf11 Pcgf1 Pcgf2 Pcgf3 Pcgf5 Pcgf6 Pcid2 Pcif1 Pck2
Pclaf Pcm1 Pcmt1 Pcmtd1 Pcmtd2 Pcna Pcnp Pcnt Pcnx3 Pcnx4 Pcolce Pcsk4 Pcsk5 Pcsk6 Pcsk7 Pctp Pcx Pcyox1 Pcyox1l Pcyt1a Pcyt2 Pdap1 Pdcd10 Pdcd11 Pdcd2
Pdcd2l Pdcd4 Pdcd5 Pdcd6 Pdcd6ip Pdcd7 Pdcl Pdcl3 Pde11a Pde12 Pde4a Pde4b Pde4d Pde4dip Pde5a Pde6d Pde7a Pde7b Pde8a Pdf Pdgfa Pdgfb Pdgfra Pdgfrb Pdha1
Pdhb Pdhx Pdia3 Pdia4 Pdia6 Pdik1l Pdk1 Pdk2 Pdk3 Pdk4 Pdlim1 Pdlim2 Pdlim4 Pdlim5 Pdlim7 Pdp1 Pdp2 Pdpk1 Pdpr Pdrg1 Pds5a Pds5b Pdss1 Pdss2 Pdxdc1
Pdxk Pdxp Pdzd11 Pdzd2 Pdzd7 Pdzd8 Pdzrn3 Pea15a Peak1 Pear1 Pebp1 Pecam1 Pecr Peds1 Pef1 Peg10 Peg12 Peli1 Pelo Pelp1 Pemt Penk Pepd Pepf Per1
Per2 Perp Pes1 Pet100 Pet117 Pex1 Pex10 Pex11a Pex11b Pex11g Pex12 Pex13 Pex14 Pex16 Pex19 Pex26 Pex3 Pex6 Pex7 Pf4 Pfas Pfdn1 Pfdn2 Pfdn4 Pfdn5
Pfdn6 Pfkfb1 Pfkfb2 Pfkfb3 Pfkfb4 Pfkl Pfkm Pfkp Pfn1 Pfn2 Pfn4 Pfpl Pgam1 Pgam5 Pgap1 Pgap2 Pgap3 Pgap6 Pgbd5 Pgd Pgghg Pggt1b Pgk1 Pgls Pglyrp1
Pglyrp2 Pgm1 Pgm2 Pgm2l1 Pgm3 Pgp Pgpep1 Pgpep1l Pgrmc1 Pgrmc2 Pgs1 Phactr4 Phax Phb1 Phb2 Phc2 Phc3 Pheta1 Pheta2 Phf1 Phf10 Phf11 Phf11a Phf11b Phf12
Phf13 Phf14 Phf19 Phf20 Phf20l1 Phf21a Phf21b Phf23 Phf24 Phf3 Phf5a Phf6 Phf7 Phf8 Phgdh Phip Phka1 Phka2 Phkb Phkg2 Phlda1 Phlda3 Phldb1 Phldb2 Phldb3
Phlpp1 Phlpp2 Phospho1 Phospho2 Phpt1 Phrf1 Phtf1 Phtf2 Phxr2 Phyh Phyhip Phykpl Pi16 Pi4k2a Pi4k2b Pi4ka Pi4kb Pianp Pias1 Pias2 Pias3 Pias4 Pibf1 Picalm Pick1
Pid1 Pidd1 Pierce2 Piezo1 Pif1 Piga Pigb Pigc Pigf Pigg Pigh Pigk Pigl Pigm Pign Pigo Pigp Pigq Pigs Pigt Pigu Pigv Pigw Pigx Pigyl
Pigz Pih1d1 Pih1d2 Pik3ap1 Pik3c2a Pik3c3 Pik3ca Pik3cb Pik3cd Pik3cg Pik3ip1 Pik3r1 Pik3r2 Pik3r3 Pik3r4 Pik3r5 Pik3r6 Pikfyve Pim2 Pim3 Pimreg Pin1 Pin4 Pink1 Pinlyp
Pinx1 Pip4k2a Pip4k2b Pip4k2c Pip4p1 Pip4p2 Pip5k1a Pip5k1b Pip5k1c Pip5kl1 Pipox Pira13 Pisd Pithd1 Pitpna Pitpnb Pitpnc1 Pitpnm1 Pitpnm2 Pitpnm3 Pitrm1 Pitx2 Pitx3 Pja1 Pja2
Pjvk Pkd1 Pkd1l3 Pkd2 Pkd2l2 Pkdcc Pkia Pkib Pkig Pkm Pkmyt1 Pkn1 Pkn2 Pkn3 Pknox1 Pkp2 Pkp3 Pkp4 Pla2g12a Pla2g15 Pla2g2e Pla2g2f Pla2g4a Pla2g4b Pla2g6
Plaa Plaat3 Plac8 Plag1 Plagl1 Plagl2 Plat Plau Plaur Plb1 Plbd1 Plbd2 Plcb1 Plcb2 Plcb3 Plcb4 Plcd1 Plcd3 Plcd4 Plce1 Plcg1 Plcg2 Plch2 Plcl1 Plcl2
Plcxd1 Plcxd2 Pld1 Pld2 Pld3 Pld4 Plec Plek Plek2 Plekha1 Plekha2 Plekha3 Plekha4 Plekha7 Plekha8 Plekhb2 Plekhd1 Plekhf1 Plekhf2 Plekhg1 Plekhg2 Plekhg3 Plekhg4 Plekhg5 Plekhh1
Plekhh2 Plekhh3 Plekhj1 Plekhm1 Plekhm2 Plekhm3 Plekho1 Plekho2 Plgrkt Plin3 Plk1 Plk2 Plk3 Plk4 Plk5 Pllp Plod1 Plod3 Plpbp Plpp1 Plpp2 Plpp3 Plpp4 Plpp5 Plpp6
Plppr2 Plppr4 Plrg1 Pls1 Pls3 Plscr1 Plscr3 Pltp Plxdc2 Plxna1 Plxna2 Plxna3 Plxnb1 Plxnb2 Plxnc1 Plxnd1 Pm20d1 Pm20d2 Pmaip1 Pmepa1 Pmf1 Pml Pmm1 Pmm2 Pmp2
Pmp22 Pmpca Pmpcb Pms1 Pms2 Pmvk Pnisr Pnkd Pnkp Pnma8b Pnn Pno1 Pnp Pnpla2 Pnpla3 Pnpla6 Pnpla7 Pnpla8 Pnpo Pnpt1 Pnrc1 Pnrc2 Poc1a Poc1b Poc5
Podn Podnl1 Podxl Pofut1 Pofut2 Pogk Poglut1 Poglut2 Poglut3 Pogz Pola1 Pola2 Polb Pold1 Pold2 Pold3 Pold4 Poldip2 Poldip3 Pole Pole2 Pole3 Pole4 Polg Polg2
Polh Poli Polk Poll Polm Poln Polq Polr1a Polr1b Polr1c Polr1d Polr1e Polr1f Polr1g Polr1h Polr1has Polr2a Polr2b Polr2c Polr2d Polr2e Polr2f Polr2g Polr2h Polr2i
Polr2j Polr2k Polr2l Polr2m Polr3a Polr3b Polr3c Polr3d Polr3e Polr3f Polr3g Polr3gl Polr3h Polr3k Polrmt Pom121 Pomgnt1 Pomgnt2 Pomp Pomt1 Pomt2 Pon2 Pop1 Pop4 Pop5
Pop7 Popdc2 Por Pot1a Pot1b Pou2af1 Pou2f1 Pou2f2 Pou4f1 Pou4f3 Pou6f1 Ppa1 Ppa2 Ppan Ppara Ppard Ppargc1a Ppargc1b Ppat Ppcdc Ppcs Ppdpf Ppef1 Ppfia1 Ppfia3
Ppfia4 Ppfibp1 Ppfibp2 Pphln1 Ppia Ppib Ppid Ppie Ppif Ppig Ppih Ppil1 Ppil2 Ppil3 Ppil4 Ppil6 Ppip5k1 Ppip5k2 Ppl Ppm1a Ppm1b Ppm1d Ppm1e Ppm1f Ppm1g
Ppm1h Ppm1j Ppm1k Ppm1l Ppm1m Ppme1 Ppox Ppp1ca Ppp1cb Ppp1cc Ppp1r10 Ppp1r11 Ppp1r12a Ppp1r12b Ppp1r12c Ppp1r13b Ppp1r13l Ppp1r14a Ppp1r14b Ppp1r15a Ppp1r15b Ppp1r16a Ppp1r16b Ppp1r18 Ppp1r2
Ppp1r21 Ppp1r35 Ppp1r36 Ppp1r36dn Ppp1r37 Ppp1r3c Ppp1r3d Ppp1r3e Ppp1r3f Ppp1r7 Ppp1r8 Ppp1r9b Ppp2ca Ppp2cb Ppp2r1a Ppp2r1b Ppp2r2a Ppp2r2b Ppp2r2d Ppp2r3a Ppp2r3c Ppp2r3d Ppp2r5a Ppp2r5b Ppp2r5c
Ppp2r5d Ppp2r5e Ppp3ca Ppp3cb Ppp3cc Ppp3r1 Ppp4c Ppp4r1 Ppp4r2 Ppp4r3a Ppp4r3b Ppp4r4 Ppp5c Ppp6c Ppp6r1 Ppp6r3 Pprc1 Ppt1 Pptc7 Ppwd1 Pqbp1 Pradc1 Praf2 Pramel12 Prc1
Prcc Prcp Prdm1 Prdm10 Prdm11 Prdm15 Prdm16 Prdm2 Prdm4 Prdm5 Prdm6 Prdm9 Prdx1 Prdx2 Prdx3 Prdx4 Prdx5 Prdx6 Preb Prelid1 Prelid2 Prelid3a Prelid3b Prep Prepl
Prex1 Prg3 Prickle1 Prickle3 Prickle4 Prim1 Prim2 Primpol Prkaa1 Prkaa2 Prkab1 Prkab2 Prkaca Prkacb Prkag1 Prkag2 Prkag3 Prkar1a Prkar1b Prkar2a Prkar2b Prkca Prkcb Prkcd Prkce
Prkcg Prkch Prkci Prkcq Prkcsh Prkcz Prkd2 Prkd3 Prkdc Prkn Prkra Prkrip1 Prkx Prl7d1 Prl8a1 Prmt2 Prmt3 Prmt5 Prmt6 Prmt7 Prmt8 Prmt9 Prnp Prob1 Proc
Procr Prodh Prodh2 Prorp Prorsd1 Pros1 Proser1 Proser2 Proser3 Prox1 Proz Prpf18 Prpf19 Prpf3 Prpf31 Prpf38a Prpf38b Prpf39 Prpf4 Prpf40a Prpf40b Prpf4b Prpf6 Prpf8 Prps1
Prps1l3 Prpsap1 Prpsap2 Prr11 Prr12 Prr13 Prr14 Prr14l Prr15l Prr3 Prr5 Prr7 Prrc1 Prrc2a Prrc2b Prrc2c Prrg1 Prrg2 Prrg4 Prrt2 Prss16 Prss23 Prss32 Prss34 Prss36
Prss41 Prss42 Prss43 Prtn3 Prune1 Prune2 Prx Prxl2a Prxl2b Prxl2c Psap Psat1 Psd Psd3 Psd4 Psen1 Psen2 Psenen Psip1 Pskh1 Psma1 Psma2 Psma3 Psma4 Psma5
Psma6 Psma7 Psmb1 Psmb10 Psmb2 Psmb3 Psmb4 Psmb5 Psmb6 Psmb7 Psmb8 Psmb9 Psmc1 Psmc2 Psmc3 Psmc3ip Psmc4 Psmc5 Psmc6 Psmd1 Psmd10 Psmd11 Psmd12 Psmd13 Psmd14
Psmd2 Psmd3 Psmd4 Psmd5 Psmd6 Psmd7 Psmd8 Psmd9 Psme1 Psme2 Psme3 Psme3ip1 Psme4 Psmf1 Psmg1 Psmg2 Psmg3 Psmg4 Pspc1 Psph Psrc1 Pstk Pstpip1 Pstpip2 Ptafr
Ptbp1 Ptbp2 Ptbp3 Ptcd1 Ptcd2 Ptcd3 Ptch1 Ptdss1 Ptdss2 Pten Pter Ptgds Ptger2 Ptger3 Ptger4 Ptges Ptges2 Ptges3 Ptges3l Ptgfrn Ptgr2 Ptgr3 Ptgs1 Ptgs2 Ptk2
Ptk2b Ptk7 Ptma Ptms Ptov1 Ptp4a1 Ptp4a2 Ptpa Ptpdc1 Ptpn1 Ptpn11 Ptpn12 Ptpn13 Ptpn14 Ptpn18 Ptpn2 Ptpn21 Ptpn22 Ptpn23 Ptpn3 Ptpn4 Ptpn5 Ptpn6 Ptpn7 Ptpn9
Ptpra Ptprc Ptpre Ptprj Ptprk Ptprm Ptprn2 Ptpro Ptprr Ptprs Ptpru Ptprv Ptrh1 Ptrh2 Ptrhd1 Pts Pttg1 Pttg1ip Puf60 Pum1 Pum2 Pum3 Pura Purb Purg

Transcription factor: Tp53 (transformation related protein 53)
